Organism: Homo sapiens
Source: Human Phenotype Ontology gene annotations

Genes with this phenotype in their diseases (5):
- KLF1 (KLF transcription factor 1): anemia, congenital dyserythropoietic, type IVa (OMIM:613673, 1/1)
- CBLIF (cobalamin binding intrinsic factor): hereditary intrinsic factor deficiency (OMIM:261000, 1/1)
- GFI1B (growth factor independent 1B transcriptional repressor): platelet-type bleeding disorder 17 (OMIM:187900, 8/8)
- GATA1 (GATA binding protein 1): beta-thalassemia-X-linked thrombocytopenia syndrome (OMIM:314050, 3/3)
- FAAP100 (FA core complex associated protein 100): Fanconi anemia complementation group X (OMIM:621258, 1/1)

Phenotype: Increased RBC distribution width
Red blood cell distribution width (RDW) is a simple parameter of the standard full blood count and a measure of heterogeneity in the size of circulating erythrocytes. It is provided by automated hematology analyzers and it reflects the range of the red cell size. It is calculated by dividing the standard deviation of erythrocyte volume by the mean corpuscular volume (MCV) and multiplied by 100 to convert to a percentage.
Identifier: HP:0031965
Synonyms: Increased red blood cell distribution width
Parent terms: is a Abnormal erythrocyte morphology
